negative regulation of DNA repair
Gallus gallus, Gene Ontology annotations

Any process that stops, prevents, or reduces the frequency, rate or extent of DNA repair.

Identifier: GO:0045738
Synonyms: down regulation of DNA repair; down-regulation of DNA repair; downregulation of DNA repair
Parent terms: is a regulation of DNA repair; is a negative regulation of response to stimulus; is a negative regulation of DNA metabolic process
Regulates: negatively regulates DNA repair
Child terms with annotated genes: negative regulation of double-strand break repair (27)
Aspect: biological process
Evidence codes: IEA electronic annotation

Genes annotated directly (1):
- CGAS (cyclic GMP-AMP synthase): involved in, IEA

Further genes annotated to more specific terms (26):
KLHL15, FIRRM, SMCHD1, MRE11, ERCC6, OTUB1, NUDT16L1, ABL1, A0A8V0YFQ4, HELB, FBXO18, FIGNL1, SHLD2, C1QBP, RNF169, HSF1, PLK1, POLQ, TP53BP1, SHLD3, PARPBP, TWIST1, RIF1, FANCB, UBQLN4,
RADX
